Organism: Mus musculus
Source: Gene Ontology annotations
Aspect: cellular component
Evidence codes: IBA biological aspect of ancestor; IEA electronic annotation; ISO sequence orthology

Genes annotated directly (3):
- Igf1r (insulin-like growth factor I receptor): part of, ISO
- Map3k5: part of, IEA; ISO
- Nek10: part of, IBA; ISO

Further genes annotated to more specific terms (153):
Acvr1, Acvr1b, Acvr1c, Acvr2a, Acvr2b, Akap14, Amh, Amhr2, Atg101, Atg13, Bccip, Brd4, C9orf72, Cab39, Ccna1, Ccna2, Ccnb1, Ccnb2, Ccnb3, Ccnc, Ccnd1, Ccnd2, Ccnd3, Ccne1, Ccne2,
Ccnf, Ccng1, Ccng2, Ccnh, Ccni, Ccnj, Ccnjl, Ccnk, Ccnl1, Ccnl2, Ccno, Ccnq, Ccnt1, Ccnt2, Ccny, Cdc7, Cdk1, Cdk10, Cdk11b, Cdk12, Cdk13, Cdk14, Cdk15, Cdk16, Cdk17,
Cdk18, Cdk19, Cdk2, Cdk4, Cdk5, Cdk5r1, Cdk5r2, Cdk6, Cdk7, Cdk8, Cdk9, Cdkn1a, Cdkn2d, Ceacam2, Chuk, Cks1b, Cks2, Cnppd1, Csnk2a1, Csnk2a2, Csnk2b, Dapk1, Dbf4, Erc1, Ercc2,
Ercc3, Gtf2f2, Gtf2h1, Gtf2h2, Gtf2h3, Gtf2h4, Gtf2h5, Ikbkb, Ikbkg, Ins1, Ins2, Insr, Insrr, Irs1, Kras, Las1l, Map3k7, Mapkap1, Med12, Med13, Mlst8, Mnat1, Mtor, Pard3, Pard6a,
Pcna, Phka1, Phka2, Phkb, Phkg1, Phkg2, Prkaa1, Prkaa2, Prkab1, Prkab2, Prkaca, Prkacb, Prkag1, Prkag2, Prkag3, Prkar1a, Prkar1b, Prkar2a, Prkar2b, Prkci, Prkdc, Prkx, Psmc5, Pycard, Raf1,
Rb1, Rb1cc1, Rictor, Rptor, Sesn2, Smcr8, Smg1, Smg8, Smg9, Snw1, Stk11, Strada, Stradb, Tab1, Tab2, Tab3, Tbc1d5, Tex24, Tgfb1, Tgfb3, Tgfbr1, Tgfbr2, Trim40, Ulk1, Uvrag,
Xrcc5, Xrcc6, Zbtb7a

GO term: protein kinase complex
A protein complex which is capable of protein kinase activity.
Identifier: GO:1902911
Parent terms: is a transferase complex, transferring phosphorus-containing groups
Child terms with annotated genes: insulin receptor complex (6); nucleotide-activated protein kinase complex (11); Las1 complex (1); serine/threonine protein kinase complex (141)
